Organism: Homo sapiens
Source: Enrichr library Rare Diseases AutoRIF ARCHS4 Predictions
Set type: genes associated with a disease
Resource: https://amp.pharm.mssm.edu/geneshot/

Genes (200):
A2M, ABCD1, ABHD12, ACP2, ACP5, ACSL1, ACSL4, ADORA2A, ALDH4A1, AMPD3, APH1A, APOC1, APOE, ARHGAP31, ARHGEF10L, ARHGEF11, ASGR2, ATP13A3, BCL3, C1QA, C1QC, C2, C3, C3AR1, C4A,
CAPG, CCR1, CCR5, CCRL2, CD14, CD163, CD274, CD40, CD68, CEBPB, CFB, CH507-9B2.1, CHMP4B, CLCN7, CMKLR1, CREG1, CSF1R, CTSA, CTSB, CTSD, CTSH, CTSL, CTSZ, CXCL16, CXCL3,
CYP27A1, DHX58, DRAM1, EHD1, EMILIN2, ENG, EPOP, FAM20C, FCGRT, FLVCR2, FOLR2, FOSL2, FPR3, FTL, FUCA1, FURIN, GAA, GAK, GM2A, GNS, GPR84, GRAMD1A, GRINA, GRN, HEXB,
HMOX1, HNMT, ICAM1, IER3, IFI30, IFNGR2, IGF2R, IL13RA1, IL1RN, INSIG1, IRAK2, ISY1-RAB43, KHNYN, LACTB, LAMP1, LGMN, LHFPL2, LILRB2, LILRB4, LILRB5, MAN2B1, MAPKAPK2, METRNL, MGAT1, MMP14,
MMP19, MMP9, MOB3C, MOGS, MSC, MYO9B, NAGLU, NECTIN2, NFKB1, NFKB2, NFKBIE, NINJ1, NPC2, NPL, NR1H3, NUCB1, OGFR, OSCAR, OSGIN1, P4HB, PDXK, PFKFB3, PI4K2A, PIK3R5, PILRA,
PIM3, PKD2L1, PLA2G7, PLAUR, PLD3, PLEKHM2, PLEKHO2, POR, PPARD, PPIF, PSAP, PTPN1, PXDC1, RAB20, RAB35, RAB5C, RAB7B, RAPGEF1, RELB, RNASE1, RNF19B, RRBP1, SBNO2, SDF4, SELENOP,
SERPINF2, SIGLEC1, SIRPA, SLAMF7, SLC15A3, SLC16A3, SLC2A6, SLC39A14, SLC39A7, SLC43A2, SLC49A3, SLCO2B1, SNX9, SOCS3, SPHK1, SPSB1, SQOR, SQSTM1, SRC, SRXN1, STAB1, SURF4, TCIRG1, TGOLN2, TICAM1,
TJP2, TMBIM1, TMEM127, TMEM51, TMEM63B, TNFAIP2, TNFRSF1B, TNIP1, TNS3, TOM1, TPCN1, TPP1, TPRA1, TRAF1, TREM2, TRIM25, TRIP10, TSPAN4, TYMP, UNC93B1, VAC14, VSIG4, WDR81, ZC3H12A, ZDHHC5

Gene set: Lysosomal Acid Lipase Deficiency
